Organism: Schizosaccharomyces pombe
Source: PomBase single-locus phenotype annotations

Genes whose perturbation gives this phenotype (2):
- mga2 (IPT/TIG ankyrin repeat-containing transcription regulator): mga2-deltaPPPY (partial_amino_acid_deletion, Not assayed or wild type, Substance quantification) PMID:42562571; mga2delta (deletion, Substance quantification) PMID:27053105; mga2delta (deletion, Substance quantification) PMID:42562571
- cbf11 (DNA-binding transcription factor, CBF1/Su(H)/LAG-1 family Cbf11): cbf11delta (deletion, Chromatography) PMID:38780300

Phenotype: increased fatty acid saturation
A cell phenotype observed in the vegetative growth phase of the life cycle in which the cell contains higher levels of saturated fatty acids, and lower levels of unsaturated fatty acids, than normal.
Identifier: FYPO:0005583
Synonyms: increased fatty acid saturation during vegetative growth; increased level of saturated fatty acids and decreased level of unsaturated fatty acids; increased saturated:unsaturated fatty acid ratio
Parent terms: is a abnormal vegetative cell phenotype
